# GO0033133 positive regulation of glucokinase activity

Organism: Homo sapiens
Source: miEAA, miRWalk GO mature

microRNAs (6):
hsa-let-7b-5p, hsa-miR-122-5p, hsa-miR-181a-5p, hsa-miR-21-5p, hsa-miR-26b-5p, hsa-miR-330-5p
